GO term: natural killer cell differentiation
Species: Gallus gallus
Database: Gene Ontology annotations
Description: The process in which a relatively unspecialized cell acquires the specialized features of a natural killer cell.
Identifier: GO:0001779
Synonyms: NK cell differentiation
Parent terms: is a lymphocyte differentiation; is a natural killer cell activation
Aspect: biological process
Evidence codes: IEA electronic annotation; ISS sequence or structural similarity

Genes annotated directly (4):
- NFIL3 (nuclear factor, interleukin 3 regulated): involved in, IEA
- PTPRC (protein tyrosine phosphatase, receptor type C): involved in, IEA
- RABL3 (RAB, member of RAS oncogene family like 3): involved in, IEA; ISS
- TOX (thymocyte selection associated high mobility group box): involved in, IEA
